Organism: Homo sapiens
Source: KEA3, mentha library
Content: binding partners from mentha

Interacting proteins (18):
ATP1A1, CALML5, CDIPT, CUL3, DYRK2, FBXO25, HAX1, HSP90AA1, HSP90AB1, MID1, NEDD4, PPP1CC, RBBP4, RCN1, TECR, USP11, WDR33, YME1L1

Kinase: DYRK4 (dual specificity tyrosine phosphorylation regulated kinase 4)
